Organism: Homo sapiens
Source: Enrichr library Rummagene transcription factors
Set type: gene sets mined from supplementary tables of open-access papers
Resource: https://rummagene.com/

Genes (671):
AANAT, ABCA13, ABCD4, ABTB2, ACCS, ACOT6, ACTA2, ACTB, ACTL6A, ADAMTS1, ADAMTS8, ADCY8, ADIPOQ, ADK, ADNP2, ADPRH, AGPAT1, AGPAT5, AGXT2, AKAP8L, ALDH18A1, ALPL, AMBN, ANKFN1, ANKK1,
ANKRD22, ANKRD40, ANKUB1, ANPEP, ANXA11, AP1G1, AP2B1, APLP2, APOBEC4, APP, AQP1, ARAF, ARF6, ARFGEF2, ARHGAP35, ARHGEF12, ARHGEF9, ARID2, ARID3A, ARL14, ARMC8, ASB13, ATF3, ATF4, ATG2A,
ATP10A, ATP11B, ATP13A3, ATP5F1B, ATXN2L, ATXN7L3B, B3GALT2, BAG2, BARHL2, BCAN, BCL6, BFSP2, BPNT1, BRINP3, BSX, BTG4, BTNL2, C2CD5, CA4, CAPRIN2, CASC3, CBFA2T2, CBL, CCDC50, CCDC81,
CCL28, CCM2, CCM2L, CCND1, CCNO, CCR2, CCSAP, CD82, CD8A, CDC123, CDC25C, CDC6, CDK12, CDK13, CDK17, CDKN2A, CDKN2B, CEP135, CEP295, CEP63, CEP83, CHKA, CHRNA10, CHST11, CISD3,
CLDN1, CLDN25, CLDND1, CLN8, CLPSL2, CLTC, CNOT12, CNOT6L, COASY, COL2A1, COPB2, COPZ1, COX7B2, COXFA4L2, CP, CPLX2, CRABP2, CRCT1, CREB5, CREG1, CRH, CRHR1, CRISPLD1, CST11, CST9,
CST9L, CST9LP1, CTNND1, CX3CR1, CYB5B, CYBRD1, CYSRT1, DAB2, DAB2IP, DCAF10, DDX23, DDX27, DENND11, DGAT1, DHCR7, DLG2, DMTF1, DNAAF9, DNAH8, DND1, DOCK9, DRAP1, DRC12, DRC9, DSCAML1,
DUSP14, DYNLRB1, EBAG9, EDEM2, EEFSEC, EFCAB11, EFR3A, EHHADH, EIF4A2, EIF4EBP2, ELAC2, ELL2, ENDOU, ENOX1, EP400, EPB41L4A, EPHA2, EPHB3, EPHX1, EPM2AIP1, EPN2, EPS15, ERCC6, ERICH5, ERO1B,
EXOC6, EXPH5, FAABTP, FADS6, FAM171B, FAM174B, FAM216A, FAM91A1, FBRS, FBXL5, FBXO32, FCRLB, FDPS, FER, FILIP1L, FJX1, FKBP5, FLCN, FNTA, FRA10AC1, FXYD4, GAB2, GAB4, GALNT10, GALT,
GAS2, GATA6, GDF11, GGA1, GGPS1, GHITM, GHRH, GLDC, GLUD1, GLUD2, GLYATL3, GNAI1, GNAQ, GNB4, GOLGA7B, GON7, GOPC, GOSR1, GPC6, GPX8, GRAMD1B, GREM2, GRHL3, GRIK4, GRPEL2,
GRPR, GSE1, GSPT1, GTPBP8, H2AC4, H2AC8, H2BC13, HAVCR1, HDAC9, HDGF, HEATR6, HERC1, HGSNAT, HIP1R, HMGCS1, HMGXB3, HMGXB4, HNRNPH3, HOXA3, HOXB2, HOXC10, HPS6, HROB, HSBP1, HSD17B12,
HSD17B2, HSPA13, HYLS1, IFT80, IGF1, IGIP, IL21R, IL31RA, IL6R, IL6ST, ILK, INHBA, INPP5D, INTS7, IRF6, ITGAM, ITM2B, JADE3, JDP2, JKAMP, JPH1, JTB, KAZALD1, KCNH5, KCNJ1,
KCNJ5, KCNJ9, KCNN2, KCTD1, KCTD6, KIAA0232, KIAA1958, KICS2, KIF12, KIF13B, KIF16B, KIF22, KIF6, KLF8, KLHL38, KLHL42, KLRG2, KPRP, KRR1, KRT12, KRTAP5-10, KRTAP5-2, KRTAP5-7, LARGE2, LARP4B,
LASP1, LBR, LCLAT1, LEPROT, LHFPL6, LINC02210-CRHR1, LINGO4, LMNA, LMOD1, LNPEP, LONP2, LRRK2, LRRTM3, MAGIX, MAP1LC3B, MAP1LC3B2, MAP2, MAP6D1, MAPKAPK5, MATN3, MBL2, MBLAC2, MC5R, MCL1, MDM2,
METTL15, METTL15P1, METTL23, MFAP3L, MGAT2, MIER1, MMP12, MMP28, MMRN2, MPC2, MRPL34, MRPL47, MRPS18A, MS4A15, MS4A2, MTA2, MTOR, MUSK, MYBL1, MYL6, MYNN, NADK2, NBR1, NCAM2, NEK2,
NELFCD, NFIA, NFYB, NIN, NIPSNAP2, NIPSNAP3A, NIPSNAP3B, NMNAT3, NNMT, NOD2, NOL4, NPAT, NPBWR1, NRM, NSRP1, NUDT17, NUDT18, OCA2, OR5B3, OR8B12, OR8H1, OR8H2, OR8H3, ORMDL3, OSGIN1,
OSTF1, OTOP3, OTUB2, OTUD6B, P2RX4, P2RY13, PACSIN3, PADI4, PAICS, PAMR1, PAPSS2, PARP4, PARP8, PATL2, PATZ1, PAWR, PBX1, PCDH17, PCDHA1, PCDHAC1, PCDHB2, PCDHGA7, PCDHGB1, PCDHGC4, PCNX1,
PCOLCE2, PCYT2, PDCD10, PDCD4, PDIK1L, PDRG1, PECR, PGAM1, PGAM4, PGR, PHC2, PHC3, PHF20, PHLDA2, PI4KA, PIF1, PIGM, PIGV, PKNOX2, PLCE1, PLEKHF2, PLEKHG5, PLEKHO1, PLIN5, PLSCR4,
PLXDC1, PNMT, POGLUT2, POGLUT3, POLA1, POLE3, POLR2G, POU2F1, PPM1D, PPP1R9B, PPP2CB, PPP4R4, PPP6R3, PQBP1, PRC1, PRDM11, PREX1, PRKAA1, PRLR, PROX2, PRRG4, PRXL2A, PSKH1, PSMD2, PSTPIP2,
PTGES3, PTK2B, PTPMT1, PTPN14, PTS, PUM2, PXK, PXYLP1, RAB11A, RAB11FIP1, RAB35, RAB38, RAB39A, RAB4A, RAB5C, RABEPK, RAMP2, RANBP3L, RAP1B, RAP1BL, RARB, RARG, RASA1, RASAL2, RASSF9,
RBBP7, RBM18, RBMS3, RCN1, RDH11, REXO2, RFC4, RFLNA, RFX5, RGL3, RGS14, RGSL1, RHOBTB1, RIN2, RITA1, RLN3, RNF144B, RNF168, RNF19A, RNF34, RNF8, RNPEP, ROBO3, ROPN1L, RORA,
RPL14, RPRD1B, RPS17, RREB1, RUBCN, RUNX1, RUSC2, RXRA, SATB1, SC5D, SEMA3E, SEMA4A, SENP2, SERINC4, SERPINA1, SERPINA6, SERPINI1, SGCD, SGPP1, SHCBP1L, SHROOM3, SIK2, SIRAL1, SLC15A3, SLC16A1,
SLC22A23, SLC25A26, SLC25A48, SLC3A2, SLC43A1, SLC43A3, SLC49A3, SLC4A7, SLC61A1, SLC6A6, SLC9A8, SLITRK5, SLN, SMAP2, SMIM11, SNRK, SNRPB, SNRPF, SNX6, SOD1, SOX13, SPA17, SPAG4, SPATS2, SPHK1,
SPINK13, SPINK14, SPINK5, SPINK7, SPOP, SPTB, SQLE, SRD5A3, SREK1, SRSF6, SSTR2, ST14, ST3GAL4, STAG1, STARD13, STAT5A, STK4, STT3B, STX3, SVIP, SYCP2, SYN1, SYT15, SYT15B, SYVN1,
TACR1, TARS1, TBCCD1, TBK1, TBPL2, TBX1, TCL1A, TCL1B, TEFM, TESMIN, TET1, TFAP2B, TFPI2, TGFB1I1, THAP1, THOC1, THOP1, THRSP, TIPARP, TIPRL, TLE6, TLR9, TMCO1, TMEM109, TMEM121,
TMEM123, TMEM135, TMEM45A, TMEM68, TNFSF15, TNKS2, TNRC6A, TP53BP1, TPST1, TRAK1, TRAPPC9, TRDMT1, TRIM59, TRPC4AP, TRPM8, TSPAN12, TSTD1, TTF2, TTLL5, TUBG2, UAP1, UBE2C, UBE2E1, UBE2K, UFC1,
USF1, USP53, VASH2, VAV3, VCPKMT, VDR, VGLL4, VPS13C, VPS13D, VPS33B, VSIG10L, VWA5A, WBP1L, WDR26, WDR55, WDR75, WFIKKN2, WSB2, WWC1, XAB2, XRN1, YAF2, ZBED5, ZBTB16, ZBTB37,
ZBTB41, ZBTB44, ZDHHC5, ZFAT, ZNF107, ZNF208, ZNF24, ZNF267, ZNF268, ZNF329, ZNF397, ZNF48, ZNF484, ZNF579, ZNF585A, ZNF585B, ZNF729, ZNF91, ZNF99, ZNHIT3, ZWINT

Set: PMC4021073-1471-2407-14-278-S4.xlsx-Sheet1-Supplementary Table S5 Genes With GATA3 ChIP-seq Peak Within 10Kb From Transcription Start Site TSS GATA3
Study: PMC4021073
